Gene set: APOBEC1
Species: Homo sapiens
Database: Harmonizome dataset Pathway Commons Protein-Protein Interactions
Description: apolipoprotein B mRNA editing enzyme, catalytic polypeptide 1. This gene encodes a member of the cytidine deaminase enzyme family. The encoded protein forms a multiple-protein editing holoenzyme with APOBEC1 complementation factor (ACF) and APOBEC1 stimulating protein (ASP). This holoenzyme is involved in the editing of C-to-U nucleotide bases in apolipoprotein B and neurofibromatosis-1 mRNAs. Multiple transcript variants encoding different isoforms have been found for this gene. [provided by RefSeq, Feb 2015] (NCBI Entrez Gene Database, 339)
Link: http://www.ncbi.nlm.nih.gov/gene/339
Set type: interacting protein
Association: protein-protein associations from low-throughput or high-throughput protein-protein interaction data
Measurement: association by data aggregation

Genes (7):
A1CF, APOBEC2, BAG4, CELF2, DNAJB11, KPNA2, SYNCRIP
